Compound: METOCURINE
Species: Homo sapiens
Database: Probes & Drugs

Targets (9):
- CHRM2 (cholinergic receptor muscarinic 2): antagonist
- CHRNA2 (cholinergic receptor nicotinic alpha 2 subunit): antagonist
- CHRNG (cholinergic receptor nicotinic gamma subunit): antagonist; drug target
- CHRNA1 (cholinergic receptor nicotinic alpha 1 subunit): antagonist; drug target
- CHRNB2 (cholinergic receptor nicotinic beta 2 subunit): modulator
- CHRNB1 (cholinergic receptor nicotinic beta 1 subunit): antagonist; drug target
- CHRNE (cholinergic receptor nicotinic epsilon subunit): antagonist; drug target
- CHRNA4 (cholinergic receptor nicotinic alpha 4 subunit): modulator
- CHRND (cholinergic receptor nicotinic delta subunit): antagonist; drug target
